GO term: lipid localization
Species: Gallus gallus
Database: Gene Ontology annotations
Description: Any process in which a lipid is transported to, or maintained in, a specific location.
Identifier: GO:0010876
Synonyms: lipid localisation
Parent terms: is a macromolecule localization
Child terms with annotated genes: lipid transport (222)
Aspect: biological process
Evidence codes: IEA electronic annotation

Genes annotated directly (1):
- STOML2 (stomatin like 2): involved in, IEA

Further genes annotated to more specific terms (222):
A0A8V0ZHX9 A0A8V0ZLT6 A0A8V1A3P1 A0A8V1A6N8 ABCA1 ABCA12 ABCA13 ABCA2 ABCA3 ABCA4 ABCA5 ABCA7 ABCA8 ABCA9 ABCB1 ABCB11 ABCB1LA ABCC1 ABCD2 ABCD3 ABCD4 ABCG1 ABCG4 ABCG5 ABCG8
ACSL1 ANO3 ANO4 ANO6 ANO9 APOA1 APOA2 APOA4 APOA5 APOB APOC3 APOD APOLD1 ARF1 ARV1 ATG2A ATG9A ATP10A ATP10B ATP10D ATP11A ATP11B ATP11C ATP8A1 ATP8A2
ATP8B1 ATP8B2 ATP8B3 ATP8B4 ATP9A ATP9B C2CD2L CD36 CDC50A CERT1 CETP CIDEA CIDEC CLPTM1L CPT2 CPTP CRABP1 DRD2 DRD4 ESYT1 ESYT2 ESYT3 EXFABP FABP FABP1
FABP2 FABP3 FABP4 FABP5 FABP7 FABP9 FSHB FZD4 GLTP GM2A GOT2 GRAMD1B GRAMD1C INHBA KCNQ1 LBFABP LCAT LDLRAP1 LIPG LOC107055991 LOC112532644 LOC424199 LYPLA1 MFSD2A MFSD2B
MTTP MTTPL NMUR2 NOS2 NPC1 NPC2 OC90 OSBP OSBPL10 OSBPL11 OSBPL2 OSBPL3 OSBPL5 OSBPL6 OSBPL7 OSBPL8 OSBPL9 P2RX7 PCTP PDZD8 PHETA1 PHETA2 PIP4K2A PITPNA PITPNB
PITPNC1 PITPNC1L PITPNM1 PITPNM2 PITPNM3 PLA2G10 PLA2G10L PLA2G12A PLA2G12B PLA2G2A PLA2G2E PLA2G4A PLA2G5 PLEKHA8 PLEKHJ1 PLPPR4 PLSCR1 PLSCR5 PLTP PRELID1 PRELID3A PRELID3B PROCA1 PTCH1 RAB7A
RBP1 RBP2 RBP4 RBP4L RELCH RFT1 RILP RPS6KB1 SCARB1 SCARB2 SCP2 SERAC1 SERINC2 SERINC3 SLC10A1 SLC10A2 SLC10A4 SLC22A7 SLC25A17 SLC25A20 SLC27A1 SLC27A2 SLC27A6 SLC2A1 SLC51A
SLC5A8 SLCO1A2 SLCO1B1 SLCO1B3 SLCO1C1 SLCO2A1 SLCO2B1 SLCO3A1 SLCO4A1 SPG20 SPNS2 STAR STARD3 STARD3NL STARD4 STARD5 STRA6 SURF4 TGFB1 TMEM41B TMEM63B TNFAIP8L3 TPCN2 TRIAP1 TRPC5
TSKU TTPA UHRF1BP1L VAPB VAT1 VDAC2 VMP1 VPS13A VPS13C VPS13D VPS4A VPS51 VPS53 VPS54 VTG1 VTG2 VTG3 WNK4 XKR4 XKR6 XKR7 XKR8
